Set: Hindgut
Species: Homo sapiens
Database: Enrichr library Jensen TISSUES
Set type: genes or proteins expressed in a tissue or cell type
Resource: http://tissues.jensenlab.org/

Genes (24):
- CCK (cholecystokinin)
- CDX2 (caudal type homeobox 2)
- CDX4 (caudal type homeobox 4)
- CHGA (chromogranin A)
- EDN3 (endothelin 3)
- EDNRB (endothelin receptor type B)
- GCG (glucagon)
- GDNF (glial cell derived neurotrophic factor)
- GRHL3 (grainyhead like transcription factor 3)
- HOXA13 (homeobox A13)
- HOXD13 (homeobox D13)
- KIDINS220 (kinase D interacting substrate 220)
- NPS (neuropeptide S)
- PEX11G (peroxisomal biogenesis factor 11 gamma)
- PPY (pancreatic polypeptide)
- PYY (peptide YY)
- REEP6 (receptor accessory protein 6)
- RET (ret proto-oncogene)
- ROMO1 (reactive oxygen species modulator 1)
- SHH (sonic hedgehog signaling molecule)
- SOX10 (SRY-box transcription factor 10)
- SST (somatostatin)
- TBCEL (tubulin folding cofactor E like)
- UTP15 (UTP15 small subunit processome component)
